# extracellular vesicle

Organism: Drosophila melanogaster
Source: Gene Ontology annotations
Aspect: cellular component
Evidence codes: IDA direct assay; ISS sequence or structural similarity

Any vesicle that is part of the extracellular region.

Genes annotated directly (3):
- Arc1 (Activity-regulated cytoskeleton associated protein 1): located in, IDA PMID:29328915
- Arc2 (Activity-regulated cytoskeleton associated protein 2): located in, IDA PMID:29328915
- CG18745 (uncharacterized protein): located in, ISS

Further genes annotated to more specific terms (13):
Acph-1, Argp, CG3534, CG3544, CG45067, CG9452, Mipp1, Mipp2, promL, Prx1, sas, sona, wls

Identifier: GO:1903561
Parent terms: is a vesicle; is a extracellular membrane-bounded organelle
Child terms with annotated genes: extracellular exosome (11); prominosome (2)
